Gene set: NKX2-2 human tf ARCHS4 coexpression
Species: Homo sapiens
Database: Enrichr library ARCHS4 TFs Coexp
Set type: genes whose expression correlates most with the named gene across public RNA-seq samples
Resource: http://amp.pharm.mssm.edu/archs4

Genes (299):
ABCA5, ABCC8, ABCC9, ACOXL, ACVR1C, ADCYAP1, AGBL4, AKAIN1, AMER3, ANO5, ANXA7, ARFGEF3, ARHGAP1, ATP6AP2, BEX1, BEX2, BMP5, C2CD4A, C2CD4B, CACNA1D, CACNB2, CADPS, CARMIL1, CASR, CBR4,
CBX6, CD99, CDC42BPA, CEP126, CEP15, CFC1, CFC1B, CHDH, CHGA, CHGB, CHST9, CIROZ, CMTM8, CNNM1, CNP, CNTN1, CNTN4, CPE, CPEB3, CPEB4, CPNE3, CRYBA2, CSNK1A1, CXXC4, CYP4V2,
CYSTM1, DEPP1, DEUP1, DMRTC1B, DNAJC12, DNAJC3, DPP6, DUSP19, DYNLT3, DZIP3, EDN3, EGR1, EGR4, ELAPOR1, ELL2, ENPP2, ENPP5, ENTPD3, EPB41L4B, ERICH5, ERLN, ERO1B, EXOSC6, FAAH2, FAM167A,
FAM174B, FAM222A, FAM76A, FAP, FAR2P2, FFAR1, FFAR4, FGF14, FNDC3A, FNIP1, FOXA2, FRRS1L, FXYD2, FXYD6-FXYD2, FYB2, G6PC2, GAD2, GC, GCG, GCH1, GCK, GCNT4, GIPR, GLS, GNAS,
GNE, GOLT1A, GPR119, GRIA3, GSTO2, HADH, HCFC2, HEPACAM2, HMGCLL1, HOOK1, HSD17B14, IAPP, ICA1, INS, INS-IGF2, ISL1, KCNA5, KCNC4, KCNH6, KCNJ11, KCNJ6, KCNK16, KCNK3, KCNMA1, KCNMB2,
KLHL42, L2HGDH, LIN7C, LLNLF-187D8.1, LMBRD1, MAFA, MAFB, MAN1C1, MARVELD2, MAST3, MBOAT4, MCOLN3, MEIS2, MIA2, MIER1, MNX1, MOB1B, MRLN, MTMR7, MTUS2, MYO3A, N4BP2L2, NAA20, NALCN, NEUROD1,
NKX6-1, NOL4, NPC1L1, NPTX2, NR0B1, OLA1P2, PAK3, PALS2, PAM, PAPSS2, PARM1, PARVB, PAX6, PCLO, PCMTD1, PCMTD2, PCSK1, PCSK2, PDCD4, PDE3B, PDX1, PDXDC2P, PEMT, PER2, PER3,
PFKFB2, PHKG1, PIGP, PLCXD3, PNMA2, PNPO, PPY, PPY2P, PRELID3B, PRXL2C, PTEN, PTGR2, PTPN20, PTPN3, PTPRN, PTPRN2, QPCT, RAB21, RAB26, RAB33B, RAB3B, RAB3IP, RAI2, RASGRF1, RCAN3,
RFX6, RGPD5, RGS4, RGS7, RGS9, RIMBP2, RIMS2, RIN2, RNASEK, RNASEK-C17orf49, RP11-152F13.10, RP11-16E23.4, RP11-385J1.3, RP11-568K15.1, RP11-90H3.1, RPH3AL, RRAGD, RWDD2B, SAMD5, SAR1B, SCD5, SCG2, SCG3, SCGB2A1, SCGN,
SEC11C, SEC22B, SERTM1, SEZ6L, SH3YL1, SHISAL2B, SIM1, SLC25A34, SLC2A13, SLC30A8, SLC41A2, SLC4A10, SLC7A14, SLC7A2, SLC7A8, SPCS1, SSR1, SSR4, SSTR2, SSTR3, ST18, ST8SIA3, SYNGR4, SYNJ2BP, SYT13,
SYT7, TBC1D24, TENT5A, THAP5, TLK1, TM4SF4, TMED4, TMED6, TMEM14A, TMEM17, TMEM176B, TMEM196, TMEM209, TMEM236, TMEM33, TMEM59, TMEM61, TMOD1, TMX4, TOR1AIP2, TPD52, TSPAN2, TSPAN7, TSPEAR, TSPYL1,
TSPYL5, TTC39A, TTC8, TTR, TUSC3, TVP23B, UCN3, UGT8, UNC13A, USP2, VWA5B2, WNT4, WSB2, WSCD2, XXBAC-BPG111L9.8, ZBTB20, ZBTB41, ZDHHC2, ZNF204P, ZNF483, ZNF568, ZNF70, ZNF90P1, ZSCAN31
